GO0001875 lipopolysaccharide receptor activity
Rattus norvegicus, miEAA, miRWalk GO mature

microRNAs (3):
rno-miR-125a-5p, rno-miR-455-5p, rno-miR-125a-3p
